GO term: ethanolamine kinase activity
Species: Gallus gallus
Database: Gene Ontology annotations
Description: Catalysis of the reaction: ATP + ethanolamine = ADP + 2 H+ + phosphoethanolamine.
Identifier: GO:0004305
Parent terms: is a kinase activity; is a phosphotransferase activity, alcohol group as acceptor
Aspect: molecular function
Evidence codes: IBA biological aspect of ancestor; IEA electronic annotation

Genes annotated directly (3):
- CHKA (choline kinase alpha): enables, IEA; IBA
- ETNK1 (ethanolamine kinase 1): enables, IEA; IBA
- ETNK2 (ethanolamine kinase 2): enables, IEA; IBA
